Compound: curcumin
Species: Homo sapiens
Database: Probes & Drugs

Targets (6):
- REP: biochemical pActivity 4.52
- PTGES (prostaglandin E synthase): biochemical pActivity 5.31
- PTGS2 (prostaglandin-endoperoxide synthase 2): biochemical pActivity 4.02
- PTGS1 (prostaglandin-endoperoxide synthase 1): biochemical pActivity 4.5
- PLA2G1B (phospholipase A2 group IB): biochemical pActivity 4.95
- HTR4 (5-hydroxytryptamine receptor 4): biochemical pActivity 5.0
